GO Biological Process Annotations 2015
Organism: Homo sapiens
Source: Harmonizome

## positive regulation of interleukin-13 secretion
Any process that activates or increases the frequency, rate or extent of interleukin-13 secretion. (Gene Ontology, GO_2000667)
Genes: GATA3, PAEP, PRKCZ

## peptidyl-serine acetylation
The acetylation of peptidyl-serine. (Gene Ontology, GO_0030920)
Genes: NAA10, NAA11

## sterol esterification
A lipid modification process in which a sterol ester is formed by the combination of a carboxylic acid (often a fatty acid) and a sterol molecule (e.g. cholesterol). (Gene Ontology, GO_0034434)
Genes: LCAT, SOAT1, SOAT2

## serotonin uptake
The directed movement of serotonin into a cell, typically presynaptic neurons or glial cells. Serotonin (5-hydroxytryptamine) is a monoamine neurotransmitter occurring in the peripheral and central nervous systems. (Gene Ontology, GO_0051610)
Genes: SLC6A4

## complement-dependent cytotoxicity
Lysis of a cell resulting from triggering of the complement cascade. An example can be seen with complement activation and subsequent lysis of a bacterial cell as a result of the binding of IgM to the cell surface followed by the binding of complement proteins to that antibody. (Gene Ontology, GO_0097278)
Genes: RAB27A

## pigment accumulation
The aggregation of coloring matter in a particular location in an organism, tissue or cell, occurring in response to some external stimulus. (Gene Ontology, GO_0043476)
Genes: CD63, SHROOM2, SHROOM3

## aspartyl-trna aminoacylation
The process of coupling aspartate to aspartyl-tRNA, catalyzed by aspartyl-tRNA synthetase. In tRNA aminoacylation, the amino acid is first activated by linkage to AMP and then transferred to either the 2'- or the 3'-hydroxyl group of the 3'-adenosine residue of the tRNA. (Gene Ontology, GO_0006422)
Genes: DARS1

## regulation of mitochondrial fusion
Any process that modulates the frequency, rate or extent of merging of two or more mitochondria within a cell to form a single compartment. (Gene Ontology, GO_0010635)
Genes: BNIP3, MUL1, OMA1, PRKN, PID1, VAT1

## ribonucleoside triphosphate catabolic process
The chemical reactions and pathways resulting in the breakdown of a ribonucleoside triphosphate, a compound consisting of a nucleobase linked to a ribose sugar esterified with triphosphate on the sugar. (Gene Ontology, GO_0009203)
Genes: ITPA

## labyrinthine layer morphogenesis
The process in which the labyrinthine layer of the placenta is generated and organized. (Gene Ontology, GO_0060713)
Genes: ESX1, GJB5, NCOA1, NCOA3

## d-serine transport
The directed movement of D-serine, the D-enantiomer of 2-amino-3-hydroxypropanoic acid, into, out of or within a cell, or between cells, by means of some agent such as a transporter or pore. (Gene Ontology, GO_0042942)
Genes: NFKBIE, SLC7A10

## lung neuroendocrine cell differentiation
The process in which a relatively unspecialized cell acquires specialized features of a neuroendocrine cell of the lung epithelium. (Gene Ontology, GO_0061100)
Genes: ASCL1

## diadenosine polyphosphate biosynthetic process
The chemical reactions and pathways resulting in the formation of diadenosine polyphosphate, a derivative of the nucleoside adenosine with phosphate groups attached. (Gene Ontology, GO_0015960)
Genes: GARS1, KARS1

## negative regulation of developmental pigmentation
Any process that decreases the frequency, rate or extent of the developmental process that results in the deposition of coloring matter in an organism. (Gene Ontology, GO_0048086)
Genes: IHH

## maintenance of lens transparency
A homeostatic process in which the lens is maintained in a highly refractive, transparent state to allow for optimal focusing of light on the retina. (Gene Ontology, GO_0036438)
Genes: CHMP4B, FOXC1, GCNT2

## protein deglycosylation
The removal of sugar residues from a glycosylated protein. (Gene Ontology, GO_0006517)
Genes: AGA, MAN2B1, OGA, PARK7

## response to mycotoxin
Any process that results in a change in state or activity of a cell or an organism (in terms of movement, secretion, enzyme production, gene expression, etc.) as a result of a mycotoxin stimulus. A mycotoxin is a toxic chemical substance produced by fungi. (Gene Ontology, GO_0010046)
Genes: ASS1, BAK1, CERS1

## phagosome-lysosome fusion
The creation of a phagolysosome from a phagosome and a lysosome. (Gene Ontology, GO_0090385)
Genes: RAB20, RAB34, RAB39A, RAB7A, RAB9A, RAB9B

## neuropilin signaling pathway
A series of molecular signals initiated by the binding of an extracellular ligand to an neuropilin protein on the surface of a target cell, followed by transmission of the signal, and ending with regulation of a downstream cellular process, e.g. transcription. (Gene Ontology, GO_0038189)
Genes: NRP1, VEGFA

## positive regulation of n-terminal peptidyl-lysine acetylation
Any process that activates or increases the frequency, rate or extent of N-terminal peptidyl-lysine acetylation. (Gene Ontology, GO_2000761)
Genes: SOX4

## regulation of lens epithelial cell proliferation
Any process that modulates the frequency, rate or extent of lens epithelial cell proliferation. (Gene Ontology, GO_2001109)
Genes: SOX11

## 10-formyltetrahydrofolate catabolic process
The chemical reactions and pathways resulting in the breakdown of 10-formyltetrahydrofolate, the formylated derivative of tetrahydrofolate. (Gene Ontology, GO_0009258)
Genes: ALDH1L1, ALDH1L2

## primary ovarian follicle growth
Increase in size of primary follicles including oocyte growth and granulosa and/or theca cell proliferation until more than one layer of granulosa cells is present (preantral follicle). (Gene Ontology, GO_0001545)
Genes: FSHR

## glyoxylate cycle
A modification of the TCA cycle occurring in some plants and microorganisms, in which isocitrate is cleaved to glyoxylate and succinate. Glyoxylate can then react with acetyl-CoA to form malate. (Gene Ontology, GO_0006097)
Genes: IDH1, IDH2

## hemangioblast cell differentiation
The process in which a relatively unspecialized cell acquires the characteristics of a mature hemangioblast. Hemangioblasts are the proposed common precursor of blood and endothelial lineages. (Gene Ontology, GO_0060217)
Genes: TAL1

## cardiac cell fate specification
The process involved in the specification of cardiac cell identity. Once specification has taken place, a cell will be committed to differentiate down a specific pathway if left in its normal environment. (Gene Ontology, GO_0060912)
Genes: TENM4

## starch catabolic process
The chemical reactions and pathways resulting in the breakdown of starch, the most important reserve polysaccharide in plants. (Gene Ontology, GO_0005983)
Genes: MGAM

## regulation of renal phosphate excretion
Any process that modulates the frequency, rate or extent of renal phosphate excretion. (Gene Ontology, GO_1903402)
Genes: STC1

## establishment of natural killer cell polarity
The directed orientation of natural killer cell signaling molecules and associated membrane rafts towards a chemokine gradient or a contact point with a cell displaying natural killer cell activating ligands. (Gene Ontology, GO_0001770)
Genes: SNX27

## triglyceride mobilization
The release of triglycerides, any triester of glycerol, from storage within cells or tissues, making them available for metabolism. (Gene Ontology, GO_0006642)
Genes: APOB, APOC3, LPIN1, SIRT1, SLC27A5

